dyschromatopsia
Homo sapiens, Harmonizome dataset HPO Gene-Disease Associations

A form of colorblindness in which only two of the three fundamental colors can be distinguished due to a lack of one of the retinal cone pigments. (Human Phenotype Ontology, HP_0007641)

Link: http://compbio.charite.de/hpoweb/showterm?id=HP:0007641
Set type: phenotype
Association: gene-phenotype associations by mapping disease genes to disease phenotypes
Measurement: association by data aggregation

Genes (10):
OPA1, OPN1LW, OPN1SW, PDE6H, BEST1, NR2E3, PROM1, POLG, TMEM126A, OPN1MW
